regulation of rRNA stability
Mus musculus, Gene Ontology annotations

Any process that modulates the propensity of rRNA molecules to degradation. Includes processes that both stabilize and destabilize rRNAs.

Identifier: GO:0044357
Synonyms: regulation of ribosomal RNA stability
Parent terms: is a regulation of RNA stability; is a regulation of rRNA catabolic process
Aspect: biological process
Evidence codes: IEA electronic annotation; ISO sequence orthology

Genes annotated directly (1):
- Ddx49 (DEAD box helicase 49): involved in, IEA; ISO
